Organism: Homo sapiens
Source: Human Phenotype Ontology gene annotations

Genes with this phenotype in their diseases (1):
- NT5E (5'-nucleotidase ecto): hereditary arterial and articular multiple calcification syndrome (OMIM:211800, 4/5)

Phenotype: Tibial arterial calcification
An accumulation of calcium and phosphate in arteries with mineral deposits in the intimal or medial layer of the vessel wall of the tibial artery.
Identifier: HP:0031305
Parent terms: is a Lower extremity peripheral arterial calcification
